Organism: Gallus gallus
Source: Gene Ontology annotations
Aspect: biological process
Evidence codes: IBA biological aspect of ancestor; IEA electronic annotation; ISS sequence or structural similarity

Genes annotated directly (1):
- MIP (major intrinsic protein of lens fiber): involved in, ISS; IBA; IEA

Genes annotated directly: involved in, IBA; IEA (6):
AQP5, AQP4, AQP10, AQP3, AQP8, AQP2

Genes annotated directly: involved in, IBA (4):
AQP7, CFTR, LOC100857335, UPK3A

Genes annotated directly: involved in, IEA (4):
AQP1, AQP11, AQP12A, SLC4A11

Further genes annotated to more specific terms (3):
- HAS2 (hyaluronan synthase 2)
- PKP1 (plakophilin 1)
- SLC5A1 (solute carrier family 5 member 1)

GO term: water transport
The directed movement of water (H2O) into, out of or within a cell, or between cells, by means of some agent such as a transporter or pore.
Identifier: GO:0006833
Parent terms: is a fluid transport
Child terms with annotated genes: renal water transport (2); transepithelial water transport (4)
